# 5'-hydroxyl dinucleotide hydrolase activity

Organism: Candidozyma auris
Source: Gene Ontology annotations
Aspect: molecular function
Evidence codes: IEA electronic annotation

Catalysis of the hydrolysis of phosphodiester bonds in 5'OH-RNA according to the reaction 5'OH-NpN-RNA + H20 = 5'OH-NpN + 5'P-RNA, where NpN represents a dinucleotide.

Genes annotated directly (1):
- B9J08_002299: enables, IEA

Identifier: GO:0140432
Parent terms: is a RNA exonuclease activity
